Gene list: cxcl1
Organism: Homo sapiens
Source: Harmonizome dataset GeneRIF Biological Term Annotations
Set type: biological term
Association: gene-biological term associations from literature-supported statements describing functions of genes
Measurement: association by literature curation
chemokine (C-X-C motif) ligand 1 (melanoma growth stimulating activity, alpha). This antimicrobial gene encodes a member of the CXC subfamily of chemokines. The encoded protein is a secreted growth factor that signals through the G-protein coupled receptor, CXC receptor 2. This protein plays a role in inflammation and as a chemoattractant for neutrophils. Aberrant expression of this protein is associated with the growth and progression of certain tumors. A naturally occurring processed form of this protein has increased chemotactic activity. Alternate splicing results in coding and non-coding variants of this gene. A pseudogene of this gene is found on chromosome 4. [provided by RefSeq, Sep 2014] (NCBI Entrez Gene Database, 2919)

Genes (34):
- ACKR1 (atypical chemokine receptor 1 (Duffy blood group))
- ADAM12 (ADAM metallopeptidase domain 12)
- APEX1 (apurinic/apyrimidinic endodeoxyribonuclease 1)
- CCL18 (C-C motif chemokine ligand 18)
- CCL2 (C-C motif chemokine ligand 2)
- CCL4 (C-C motif chemokine ligand 4)
- CD14 (CD14 molecule)
- CFTR (CF transmembrane conductance regulator)
- CXCL1 (C-X-C motif chemokine ligand 1)
- CXCL10 (C-X-C motif chemokine ligand 10)
- CXCL12 (C-X-C motif chemokine ligand 12)
- CXCL13 (C-X-C motif chemokine ligand 13)
- CXCL2 (C-X-C motif chemokine ligand 2)
- CXCL3 (C-X-C motif chemokine ligand 3)
- CXCL5 (C-X-C motif chemokine ligand 5)
- CXCL6 (C-X-C motif chemokine ligand 6)
- CXCL8 (C-X-C motif chemokine ligand 8)
- CXCR2 (C-X-C motif chemokine receptor 2)
- ICAM1 (intercellular adhesion molecule 1)
- IL17A (interleukin 17A)
- IL17F (interleukin 17F)
- IL1A (interleukin 1 alpha)
- IL1B (interleukin 1 beta)
- IL1RN (interleukin 1 receptor antagonist)
- IL6 (interleukin 6)
- SELE (selectin E)
- SPARC (secreted protein acidic and cysteine rich)
- SPP1 (secreted phosphoprotein 1)
- SULF1 (sulfatase 1)
- TGFB1 (transforming growth factor beta 1)
- TLR1 (toll like receptor 1)
- TNFRSF25 (TNF receptor superfamily member 25)
- VEGFA (vascular endothelial growth factor A)
- ZFP36 (ZFP36 zinc finger CCCH-type)
